Gene set: neuron fate specification (GO:0048665)
Species: Danio rerio
Database: FishEnrichr library GO Biological Process GeneRIF Predicted zscore
Set type: genes predicted for the term from their co-expression with genes already linked to it

Genes (91):
- ackr3b (atypical chemokine receptor 3b)
- ajuba (ajuba LIM protein)
- akt2 (AKT serine/threonine kinase 2)
- alcamb (activated leukocyte cell adhesion molecule b)
- anxa3a (annexin A3a)
- aqp3a (aquaporin 3a)
- arf1 (ARF GTPase 1)
- ascl1b (achaete-scute family bHLH transcription factor 1b)
- boc (BOC cell adhesion associated, oncogene regulated)
- cad (carbamoyl-phosphate synthetase 2, aspartate transcarbamylase, and dihydroorotase)
- carm1 (coactivator associated arginine methyltransferase 1)
- cd2ap (CD2 associated protein)
- cdk1 (cyclin dependent kinase 1)
- cdkn1ca (cyclin dependent kinase inhibitor 1Ca)
- cdon (cell adhesion associated, oncogene regulated)
- cemip2 (cell migration inducing hyaluronidase 2)
- cfl1l (cofilin 1 (non-muscle), like)
- col18a1a (collagen type XVIII alpha 1 chain a)
- col1a1b (collagen, type I, alpha 1b)
- col2a1b (collagen, type II, alpha 1b)
- col4a6 (collagen, type IV, alpha 6)
- crabp2a (cellular retinoic acid binding protein 2, a)
- crabp2b (cellular retinoic acid binding protein 2, b)
- dld (deltaD)
- dlx3b (distal-less homeobox 3b)
- dlx5a (distal-less homeobox 5a)
- ephb4b (eph receptor B4b)
- ewsr1a (EWS RNA binding protein 1a)
- fbl (fibrillarin rRNA 2'-O-methyltransferase)
- fgfr1a (fibroblast growth factor receptor 1a)
- foxc1a (forkhead box C1a)
- foxc1b (forkhead box C1b)
- frem1b (Fras1 related extracellular matrix 1b)
- fzd7a (frizzled class receptor 7a)
- gbx2 (gastrulation brain homeobox 2)
- gli1 (GLI family zinc finger 1)
- gli2a (GLI family zinc finger 2a)
- gli2b (GLI family zinc finger 2b)
- gpc4 (glypican 4)
- hdac1 (histone deacetylase 1)
- her8a (hairy-related 8a)
- hoxd4a (homeobox D4a)
- id1 (inhibitor of DNA binding 1, HLH protein)
- igf2bp1 (insulin like growth factor 2 mRNA binding protein 1)
- inppl1a (inositol polyphosphate phosphatase like 1a)
- isl2a (ISL LIM homeobox 2a)
- ism1 (isthmin 1)
- jupa (junction plakoglobin a)
- krt8 (keratin 8)
- lama1 (laminin subunit alpha 1)
- lamb1a (laminin subunit beta 1a)
- lum (lumican)
- meis1b (Meis homeobox 1 b)
- meis3 (myeloid ecotropic viral integration site 3)
- mmp14a (matrix metallopeptidase 14a (membrane-inserted))
- naca (nascent polypeptide associated complex subunit alpha)
- net1 (neuroepithelial cell transforming 1)
- neurog1 (neurogenin 1)
- nkx6-1 (NK6 homeobox 1)
- nog1 (noggin 1)
- nolc1 (nucleolar and coiled-body phosphoprotein 1)
- notch3 (notch receptor 3)
- pak2a (p21 protein (Cdc42/Rac)-activated kinase 2a)
- pard6gb (par-6 family cell polarity regulator gamma b)
- pcdh18b (protocadherin 18b)
- pcna (proliferating cell nuclear antigen)
- pdgfra (platelet-derived growth factor receptor, alpha polypeptide)
- pes1 (pescadillo ribosomal biogenesis factor 1)
- pitx3 (paired-like homeodomain 3)
- plod1a (procollagen-lysine, 2-oxoglutarate 5-dioxygenase 1a)
- prpf8 (pre-mRNA processing factor 8)
- rpl5a (ribosomal protein L5a)
- sae1 (SUMO1 activating enzyme subunit 1)
- sec31a (SEC31 homolog A, COPII coat complex component)
- selenoh (selenoprotein H)
- selenon (selenoprotein N)
- sfrp1a (secreted frizzled-related protein 1a)
- smarca4a (SWI/SNF related BAF chromatin remodeling complex subunit ATPase 4a)
- smarcc1a (SWI/SNF related BAF chromatin remodeling complex subunit C1a)
- smo (smoothened, frizzled class receptor)
- sp9 (sp9 transcription factor)
- ssrp1a (structure specific recognition protein 1a)
- tfap2a (transcription factor AP-2 alpha)
- tfap2c (transcription factor AP-2 gamma (activating enhancer binding protein 2 gamma))
- tp63 (tumor protein p63)
- vangl2 (VANGL planar cell polarity protein 2)
- wls (Wnt ligand secretion mediator)
- wnt5b (wingless-type MMTV integration site family, member 5b)
- yap1 (Yes1 associated transcriptional regulator)
- ybx1 (Y box binding protein 1)
- zbtb16a (zinc finger and BTB domain containing 16a)
